Organism: Homo sapiens
Source: miEAA, MNDR precursor

microRNAs (6):
hsa-mir-9-1, hsa-mir-199a-2, hsa-mir-199a-1, hsa-mir-376a-1, hsa-mir-155, hsa-mir-2909

microRNA set: Viral infectious disease
